# PD226563

Organism: Homo sapiens
Source: Probes & Drugs

Targets (8):
- LAP (Laryngeal adductor paralysis): biochemical pActivity 4.88
- MAPT (microtubule associated protein tau): biochemical pActivity 4.85
- MEN1 (menin 1): biochemical pActivity 4.7
- KMT2A (lysine methyltransferase 2A): biochemical pActivity 4.7
- MITF (melanocyte inducing transcription factor): cellular pActivity 5.22
- RORC (RAR related orphan receptor C): biochemical pActivity 6.22
- HPGD (15-hydroxyprostaglandin dehydrogenase): biochemical pActivity 4.85
- GAA (alpha glucosidase): biochemical pActivity 4.45
